ZNF502 (Homo sapiens): relations recorded in MSigDB transcription factor motif sets

ZNF502 has its expression controlled by SOX9; SPI1.